Organism: Homo sapiens
Source: Harmonizome dataset GWASdb SNP-Disease Associations
Set type: disease
Association: gene-disease associations by manual GWAS curation
Measurement: genetic association by data aggregation from genome-wide association and other genetic association studies

Genes (11):
TLR1, FAM114A1, TLR10, TLR6, CREBRF, PCSK7, BNIP1, APOA1, SIK3, FCGR2A, LDLR

Set: stomach disease
A gastrointestinal system disease that is located_in the stomach. (Human Disease Ontology, DOID_76)
Link: http://jjwanglab.org/gwasdb/gwasdb2/gwasdb2/go_trait/DOID:76
